# hsa-let-7d-5p (part 4 of 4)

Organism: Homo sapiens
Source: DIANA-TarBase v9

Targets supported by HITS-CLIP, PAR-CLIP, qCLASH, continued:
ARRDC4, ASB6, ATAD5, ATF6B, ATG14, ATG9A, ATP1A1, ATP2A2, ATP5MC3, ATP6V0D1, ATP6V0E1, ATPAF1, ATR, AXL, BAZ1A, BCL7A, BDP1, BHLHE40, BICC1, BIRC6, BLTP2, BMPR2, BPTF, BRAF, BTG2,
BZW1, C6orf62, C8orf58, CAPRIN1, CARM1, CASK, CBL, CBX4, CCDC71L, CCDC87, CCNA2, CCND1, CCNG1, CCNT1, CCT2, CDC25A, CDCP1, CDK12, CDK13, CDV3, CEP126, CEP97, CHD1, CHD4, CHIC1,
CHP1, CIC, CLCF1, CLIC4, CLPTM1, CMAS, CNIH1, COIL, COL12A1, COL27A1, COL4A1, COP1, COPB1, COPE, COPG1, COX8A, CPEB2, CPOX, CPSF4, CREB3L2, CREBBP, CRYBG3, CSNK1D, CTDNEP1, CTSA,
CUL7, DAPK1, DCBLD2, DDA1, DDI2, DDIT4, DDOST, DHX15, DLAT, DMD, DOCK4, DOCK5, DPF2, DPH3, DSG2, DST, DSTYK, DUSP1, DUSP11, DUSP5, DYRK2, DYSF, E2F4, E2F5, E2F8,
EDN1, EEF2, EGR1, EHMT1, EIF1AX, EIF3A, EIF4B, EIF4E2, EIF4EBP2, EIF4G2, ENSG00000250644, ENTPD7, ENY2, EPG5, EPRS1, ERGIC3, ERO1A, EXOC5, EXOC6B, FAF2, FAM117B, FAM120A, FAM91A1, FBN2, FBRSL1,
FBXO3, FBXO45, FBXW11, FHIP2A, FHIP2B, FLNA, FMC1-LUC7L2, FN1, FOSL2, FOXK1, FOXK2, FOXRED2, FRAT2, FSTL1, FTL, FUCA1, GALNT2, GALNT7, GAN, GAPDH, GARS1, GBA2, GINS2, GIT2, GLO1,
GNAI3, GNS, GOLGA2, GPI, GRK2, GSK3B, GSPT1, H2BC8, HEATR3, HECTD1, HIC1, HIF1A, HIF1AN, HIPK2, HNRNPA1, HNRNPA2B1, HNRNPA3, HNRNPDL, HOXA1, HSPA8, HSPH1, HTT, HYOU1, IDE, IGF2BP1,
IGF2R, INTS1, INTS11, INTS4, IPO7, IQGAP1, IREB2, IRS1, ITPRID2, JUNB, JUND, KAT6A, KCMF1, KDELR1, KDM2A, KDM5B, KDM5C, KDM6A, KHSRP, KIAA0930, KIFBP, KIRREL1, KLF10, KMT2B, KMT2C,
KMT2D, LAPTM4A, LARP4, LEPROT, LIMD2, LPCAT3, LPGAT1, LRBA, LRCH1, LRCH4, LRRC41, LRRC58, LRRK1, LRWD1, LTAP1, LTBP4, LYPLA1, MAN2A1, MANEAL, MAP4K3, MAP4K5, MAPK1, MAPKAPK5, MARK3, MARS1,
MBD6, MCM4, MCM6, MCMBP, MCU, MDM2, MED1, MED12, MED13, MED13L, MED24, MEX3A, MIDN, MITF, MKNK2, MMD, MMP15, MRPS2, MRPS35, MT-ATP6, MT-CO1, MT-CO2, MT-CO3, MT-CYB, MT-ND1,
MT-ND2, MT-ND3, MT-ND4, MT-ND5, MTCH2, MTCL1, MTDH, MTMR14, MYCBP2, MYLIP, NARF, NAV2, NBEAL2, NCAPD2, NCKAP1, NCLN, NEDD4, NEO1, NF1, NFAT5, NFE2L1, NFKB2, NHLRC2, NHSL3, NIBAN2,
NOL4L, NOLC1, NR1D2, NR6A1, NRDC, NTN1, NUCKS1, NUFIP2, NUP153, NUP214, OPA3, ORAI3, OXSR1, PA2G4, PABIR1, PABPC1, PABPC4, PAICS, PANK3, PAPOLA, PATL1, PBX3, PCF11, PDE12, PDK4,
PDLIM5, PDS5A, PDXK, PEDS1-UBE2V1, PEX11B, PFKFB3, PHC3, PHF19, PHF3, PHLDA1, PI4K2A, PICALM, PIGW, PIM1, PLEC, PLK2, PLK3, PLP2, PLXND1, PMPCA, PNPLA2, PNPLA6, PNPO, POLE, POLR1B,
POLR2G, POLR3A, POMT2, PPM1G, PPP1CC, PPP4R3B, PRDM4, PRELID3B, PRKAA1, PRMT9, PRPF8, PRPS2, PSMB2, PSMD2, PTPRG, PUS7L, PXK, PXN, QARS1, QSOX1, RAB3GAP2, RALGAPA2, RBBP6, RBBP7, RBFOX2,
RBM33, RBM39, RBPMS, RCC2, RCHY1, REV3L, REXO1, RFK, RHOBTB3, RHOU, RIMOC1, RIOK3, RNF115, RNFT1, RNPEP, RPL14, RPL31, RPN2, RPS6KB1, RPS6KB2, SCAF8, SCD, SDC1, SDE2, SDHA,
SEC16A, SECISBP2, SECISBP2L, SEMA4C, SEMA7A, SEPTIN11, SERBP1, SERINC1, SESN2, SETDB1, SETX, SF3B1, SF3B4, SFSWAP, SFT2D2, SHKBP1, SIK1, SKP2, SLC10A3, SLC10A7, SLC16A3, SLC25A13, SLC25A36, SLC30A6, SLC35D2,
SLC44A1, SLC4A7, SLC7A5, SMAD7, SMARCC1, SMARCC2, SMARCD1, SMC1A, SMC3, SMCHD1, SMCR8, SMPD4, SND1, SNF8, SNRPE, SNW1, SOCS1, SON, SOWAHC, SSH1, STAM2, STRN4, SUZ12, TENT4A, TES,
TET3, TGM2, THBS1, TIMM17B, TIMP2, TJP1, TLCD3A, TMEM115, TMEM120A, TMEM135, TMEM167A, TMEM214, TMEM33, TNFRSF10B, TNFSF9, TNKS, TPP2, TRAM1, TRAP1, TRIB1, TRIM23, TRIOBP, TRIP13, TRRAP, TSC22D2,
TTC17, TTYH3, TUBA1B, TXNIP, UBE2Z, UBE3C, UBE4B, UBN2, UBQLN1, UBR4, UHMK1, USO1, USP10, USP24, USP28, USP5, USPL1, UTP6, UTRN, UTY, VEZF1, VEZT, VIM, VPS13C, VPS26A,
VPS33A, VPS35, WASL, WBP4, WDR11, WDR46, WNT7B, XPO4, YARS1, YOD1, YWHAG, ZBED6, ZBTB37, ZBTB39, ZCCHC10, ZFP36, ZNF107, ZNF236, ZNF275, ZNF281, ZNF414, ZNF587, ZNF700, ZNF778, ZRANB1,
ZZEF1

Targets supported by HITS-CLIP, qCLASH (100):
AAK1, ADAM9, ADCY3, AKR1B1, ANKRD16, ARHGAP42, ARHGEF38, ARRDC1, BMP5, BOD1L1, BSDC1, BUB1, C2CD5, CACNA2D1, CACNG8, CCT4, CDC42BPB, CEBPD, CENPC, CENPP, CNEP1R1, COG3, CRNKL1, CTDP1, CXCL8,
CYP20A1, DCAF6, DDX19A, DNPEP, EIF4A2, EIF4H, ENSG00000256861, ENSG00000259529, ENSG00000268400, ENSG00000285238, ERH, ETV6, EWSR1, EXT1, FGD1, FKBP15, GBP3, GPR39, INTS2, ITGB4, KCTD10, MAML2, MARCKSL1, MATCAP2, MATN3,
MDH1, MIGA1, MRFAP1, MRPS7, MTHFD1, NABP1, NPEPPS, NSUN2, P2RX5-TAX1BP3, PAPPA, PLCG2, PSMD8, RAB2A, RAB34, RAB35, RAB6A, RANBP17, RAPGEF2, RBMS2, RIN1, RPL13A, RPS2, RRAS2, SAFB, SLC12A2,
SLC25A24, SLC35F5, SLC40A1, SLCO3A1, SMIM10L3, SPPL2A, SRPK1, TMEM178B, TMX2-CTNND1, TOP2B, TRIAP1, TTL, TTLL11, TUG1, UBASH3B, UFM1, VHL, VPS4B, VTA1, WDR19, WDR55, XPC, ZFAND3, ZNF680, ZNF791

Targets supported by PAR-CLIP (1675):
AAGAB, AARS2, ABCA7, ABCB9, ABHD8, ABI1, ACAD8, ACADM, ACBD7, ACD, ACHE, ACOT8, ACP1, ACP3, ACSF3, ADAM15, ADAMTS18, ADAMTS8, ADAMTSL4, ADAP1, ADCY7, ADD3, ADGRE1, ADGRF1, ADGRF4,
ADPGK, ADRA2C, AFMID, AHNAK, AHR, AICDA, AIG1, AIM2, AIRIM, AK2, AKAP19, AL157392.5, ALDH16A1, ALDH1A2, ALDH3B1, ALG1, ALG10, ALG11, ALK, ALKBH1, ALKBH2, ALKBH5, ALX3, AMMECR1, AMOTL2,
ANAPC1, ANAPC15, ANAPC2, ANAPC5, ANKLE1, ANKRD13B, ANKRD27, ANKRD31, ANKS6, ANO2, ANO5, ANOS1, ANXA2R, AOC1, AOC3, AP1M2, AP4S1, APBA3, APOBEC3A, APOBEC3C, APOBEC3D, APOBEC3F, APOLD1, APTX, AQP3,
ARAF, AREL1, ARF5, ARG2, ARHGAP11B, ARHGAP27, ARHGEF2, ARHGEF25, ARHGEF39, ARID4B, ARL6IP4, ARMC5, ARPC5L, ASB8, ASIC3, ASNSD1, ASXL2, ATG5, ATG9B, ATOSA, ATP13A3, ATP5F1C, ATP5IF1, ATP5MC2, ATP5MF,
ATP6V0E2, ATXN7-1, AXIN1, AZIN1, B3GALT6, B3GNT3, B3GNT5, B4GALNT4, B4GALT1, BACH1, BAG1, BARHL1, BASP1, BAX, BBIP1, BBS12, BCAR3, BCCIP, BCL7C, BEAN1, BECN1, BET1L, BFAR, BHLHE41, BICDL1,
BICRA, BLCAP, BLNK, BLOC1S1, BLOC1S3, BLOC1S6, BLZF1, BMERB1, BMP3, BNC2, BNIP3L, BORCS6, BPGM, BRCC3, BRI3, BSCL2, BSPRY, BTD, BUD13, BUD31, C10orf88, C11orf58, C12orf75, C13orf46, C19orf44,
C1GALT1, C1orf159, C1orf210, C1QTNF1, C1QTNF6, C1R, C1RL, C2, C21orf58, C2orf42, C3orf38, C3orf52, C5orf34, C9orf152, CABLES1, CACYBP, CADM1, CALCOCO1, CALHM2, CALM3, CAMK2D, CAMKMT, CAPZA2, CARMIL2, CASP8AP2,
CAST, CAV2, CAVIN1, CAVIN3, CBFB, CC2D1A, CCDC107, CCDC134, CCDC28B, CCDC32, CCDC43, CCDC61, CCDC86, CCDC91, CCL22, CCN1, CCN3, CCNJL, CCR7, CCRL2, CCT3, CD180, CD274, CD2BP2, CD320,
CD37, CD4, CD48, CD55, CD74, CD80, CD83, CDAN1, CDC14B, CDC37, CDC42EP3, CDC42SE2, CDC45, CDC7, CDCA3, CDCA5, CDCA7, CDKN1B, CDKN2AIP, CDKN2C, CDR2, CEACAM19, CENPA, CENPB, CENPH,
CENPK, CEP250, CEP57, CEP63, CEP83, CEP95, CES2, CFL1, CGGBP1, CHAC2, CHAMP1, CHI3L2, CHMP6, CHPF2, CHRD, CHRNA10, CHST4, CHURC1, CINP, CIRSR, CKAP4, CKMT1A, CLASRP, CLDN12, CLDN15,
CLDN16, CLDN2, CLDN4, CLDND1, CLEC18A, CLEC2D, CLIP2, CLN5, CLN8, CLNK, CLNS1A, CLPP, CLSPN, CLTB, CMC1, CMC2, CMTM7, CMTR2, CNIH4, CNN2, CNN3, CNOT6L, CNTF, CNTLN, CNTRL,
COL11A2, COL19A1, COL9A2, COMMD4, COMMD7, COPZ1, COX15, COX16, CPNE7, CPQ, CPVL, CPZ, CRABP2, CRAT, CREB5, CREBZF, CRELD1, CROCC, CRYBG2, CSNK1G2, CSNK2A2, CSNK2A3, CST6, CTNNA1, CTSZ,
CUBN, CUL9, CUX1, CWC22, CXCL16, CYB561A3, CYB561D2, CYB5B, CYB5R5, CYBB, CYC1, CYP1B1, CYP27A1, CYP2C19, CYP2S1, CYREN, CYSTM1, CYTIP, D2HGDH, DAPK3, DAPP1, DAZAP1, DBNL, DDIAS, DDX18,
DDX47, DDX54, DDX60L, DEDD2, DEF8, DERL3, DGAT2, DGCR8, DGUOK, DHRS3, DHX58, DHX8, DIPK2A, DISC1, DLX4, DMBT1, DMBX1, DMKN, DNAAF2, DNAAF3, DNAH1, DNAJB4, DNAJB6, DNAJC22, DNAJC9,
DNHD1, DNPH1, DNTTIP2, DOHH, DOK1, DOK3, DONSON, DPCD, DPH2, DPH6, DPP7, DPY30, DRAM1, DRAP1, DRD4, DRG2, DTX4, DUSP2, DUSP22, DVL1, DVL2, DYNLL1, DYNLRB1, DYNLT1, DZIP1L,
EAPP, EBI3, EBP, ECHS1, EDNRB, EEF1G, EEF2KMT, EFS, EGLN3, EIF2B5, EIF2D, EIF3G, EIF3M, ELMO2, ELOB, ELOC, ELP3, EMC9, EMG1, ENHO, ENSA, ENSG00000255639, ENSG00000255730, ENSG00000258311, ENSG00000258674,
ENSG00000283765, ENSG00000284773, ENTPD1, ENTPD2, ENTPD5, EPHB3, EPHB4, EPHX1, EPOP, EPS8L2, ERAL1, ERI1, ERI2, ERLEC1, ERP44, ERRFI1, ESD, ETV4, EVA1B, EVI5L, EVX1, EXO5, EXOC7, EYA2, F3,
FAM110A, FAM111A, FAM117A, FAM131A, FAM171A2, FAM174C, FAM222A, FAM53C, FAM78A, FAM89A, FAM89B, FAN1, FANCC, FANCG, FARSA, FAS, FASTK, FBXL12, FBXL3, FBXL6, FBXO27, FBXO34, FBXO41, FBXO44, FBXO6,
FCF1, FCGR2B, FCGRT, FCHO1, FCRL1, FDXR, FEM1A, FETUB, FGD3, FGF2, FIG4, FIGN, FIRRM, FKBP11, FLI1, FLOT2, FLYWCH1, FMO4, FNDC7, FOXD3, FOXL2, FOXO4, FOXO6, FPGS, FPGT,
FRK, FRMD8, FRS3, FRZB, FSIP2, FYTTD1, GABPB2, GABRD, GADD45A, GADD45GIP1, GAL, GALE, GALNT11, GALNT14, GALT, GATM, GCA, GCC1, GDF15, GDI2, GFI1, GFOD2, GFUS, GIMAP2, GINS3,
GINS4, GJA3, GJB3, GJB4, GJB7, GK5, GLA, GLI1, GLI4, GLMP, GLRX5, GMCL1, GMNC, GMPR, GNB3, GNG2, GNL3L, GNPDA2, GOLGA8B, GON7, GORASP1, GPAA1, GPAM, GPANK1, GPC1,
GPR135, GPR137, GPR149, GPR15, GPR153, GPR3, GPR62, GPRC5C, GPRIN3, GPSM3, GRIK2, GSE1, GSTK1, GSTM4, GSTO1, GTF2E1, GTPBP2, GUCA1B, GUK1, H2AC11, H2AZ1, H2BC12, H2BC13, H2BC6, H2BC9,
H3-3B, H3C10, HACD4, HAND2, HARS2, HAS3, HASPIN, HAUS3, HAUS5, HAX1, HBS1L, HCFC1R1, HCN3, HCN4, HDAC2, HDGF, HERC5, HEXA, HEXD, HEYL, HGF, HGS, HIBCH, HINFP, HINT1,
HJURP, HLA-DRA, HMGB3, HNRNPH1, HOGA1, HOMER2, HOOK2, HOXA13, HOXA3, HOXA7, HOXA9, HOXB13, HOXB3, HOXB5, HOXB7, HOXC5, HOXD11, HPS6, HS1BP3, HS3ST3B1, HS6ST1, HSCB, HSD17B1, HSD17B12, HSD3B7,
HSPA5, HSPB6, HSPB8, HTRA2, HYCC1, IAH1, IAPP, IBA57, ICOSLG, IDH3A, IDH3B, IFI44, IFIT1B, IFIT3, IFIT5, IFITM2, IFNAR2, IFNGR2, IGF2, IGLL1, IGLL5, IKZF1, IL10, IL15, IL1A,
IL1B, IL21R, IL27RA, IL2RB, IMPDH2, INAFM1, INHBA, INHBE, INKA2, INPP5D, INPP5J, INTS12, IPO4, IQANK1, IRAK4, IRF7, IRF8, ISL2, ISOC2, ISY1, ISYNA1, ITGA3, ITGA4, ITGB1, ITPRIPL1,
JDP2, JMJD1C, JMJD6, JRK, KANSL2, KANSL3, KANTR, KCNB1, KCNC3, KCNC4, KCNH6, KCNIP3, KCNJ12, KCNJ14, KCNK5, KCNMB1, KCNMB4, KCNQ4, KCTD1, KCTD14, KCTD15, KCTD19, KDELR2, KDELR3, KDF1,
KIAA1143, KIAA2013, KIF24, KIF2C, KIFC2, KIFC3, KLC1, KLF13, KLF14, KLF2, KLF8, KLHDC4, KLHDC7B, KLHL21, KLHL23, KLK10, KLK2, KLK3, KLLN, KMT2E, KPNA2, KREMEN1, KRT81, KRTAP4-4, KRTCAP2,
KRTCAP3, LACTB2, LAMTOR1, LARP1B, LARP6, LARS1, LBH, LCK, LDHB, LDOC1, LEPROTL1, LGI3, LHX2, LIMD1, LIMS3, LIN28B, LINC02693, LINGO1, LITAF, LITAFD, LLPH, LMAN2, LMAN2L, LMF2, LMNB2,
LNX2, LOC102724428, LONRF3, LPAR3, LRATD2, LRFN1, LRP3, LRRC40, LRRC51, LRRC8C, LRRN1, LSM1, LSM10, LSM2, LSM4, LSS, LYN, LYRM7, MACC1, MAF1, MAFA, MAGEA10, MAGEA12, MAGEA3, MAGEA4,
MAGEA6, MAGEC1, MAK16, MAP1LC3B, MAP3K20, MAPK11, MAPK13, MAPKAP1, MAX, MBP, MC1R, MCAM, MCCC2, MCM10, MCRIP1, MCTP2, MDFI, MEAK7, MECP2, MED15, MED16, MED21, MED22, MED29, MED31,
MED6, MED9, MEF2B, MEGF8, MEIS3, MEP1B, METRNL, METTL21A, METTL25B, METTL4, METTL9, MFAP3, MFRP, MFSD12, MGARP, MIB1, MICOS10, MIER1, MISP, MKI67, MLF1, MLX, MMAA, MMP24OS, MOB1B,
MOB3A, MOB3C, MORC4, MORN2, MOSPD1, MPHOSPH6, MPHOSPH8, MREG, MRGBP, MROH6, MRPL10, MRPL16, MRPL19, MRPL22, MRPL34, MRPL37, MRPL43, MRPL49, MRPL52, MRPS14, MRPS21, MRRF, MS4A1, MSH4, MSL3,
MSLN, MSMP, MT1E, MTARC1, MTBP, MTERF1, MTERF4, MTHFD2L, MTHFS, MTPAP, MTRNR2L3, MTRNR2L8, MTRR, MUC1, MUC22, MUC5B, MUL1, MVB12B, MXD1, MYEOV, MYO18B, MYO1G, MZT1, MZT2A, N4BP1,
NAA10, NAA11, NAA20, NAA40, NAALADL2, NAB2, NABP2, NAF1, NAIF1, NALF2, NANOS1, NAT10, NAT14, NBDY, NCSTN, NDE1, NDOR1, NDUFA2, NDUFAB1, NDUFB2, NDUFS2, NDUFV3, NEK8, NELFA, NELFB,
NEU3, NGDN, NGFR, NGRN, NHSL1, NINJ1, NIP7, NIPAL1, NIPSNAP1, NKIRAS2, NKX1-2, NKX2-1, NKX6-1, NLGN2, NME1-NME2, NME3, NMU, NOA1, NOP16, NOS3, NOX5, NPM1, NPR2, NPRL3, NPTXR,
NQO2, NR2C2AP, NR2E1, NR4A3, NRBP1, NRG1, NRSN2, NSMAF, NSUN3, NT5C, NT5C3A, NTSR1, NUBP2, NUCB2, NUCLEOLIN, NUDC, NUDCD2, NUDT14, NUDT22, NUP50, NUPR1, NXN, NYAP1, OAS2, OAZ3,
OBI1, OGFOD3, OLA1, OPN3, OR51A4, OR56A1, OR5B2, OR5B21, ORAI1, OSBPL2, OSER1, OSGIN1, OSR1, OTUD4, OTULINL, OVOL1, OXSM, P2RX4, P2RY1, P2RY6, P3H2, PACRGL, PAFAH1B2, PAIP2B, PALD1,
PALM2, PARD6B, PARP1, PARP11, PARP15, PCBP1, PCBP3, PCBP4, PCDH7, PCDHB2, PCDHB5, PCLAF, PCSK5, PCTP, PDCD1LG2, PDGFA, PDGFB, PDP1, PDP2, PEX6, PFDN2, PFN2, PGBD1, PGGT1B, PGM3,
PHC2, PHETA2, PHF12, PHF23, PHLDA2, PHLDB3, PI15, PIDD1, PIGC, PIGG, PIGL, PIK3AP1, PIK3C2A, PIK3CG, PIK3R5, PIN1, PIP5K1B, PISD, PITHD1, PITX2, PKN1, PKN3, PLCB2, PLCL2, PLD6,
PLEK, PLEKHA4, PLEKHB2, PLEKHJ1, PLEKHN1, PLGRKT, PLIN2, PLK1, PLLP, PLOD1, PLPP2, PLPPR2, PLPPR3, PLSCR4, PMF1-BGLAP, PMP22, PNCK, PNKD, PNO1, PNPLA8, POC5, PODXL2, POFUT1, POFUT4, POLD3,
POLD4, POLG, POLI, POLR1H, POLR2A, POLR2E, POLR2F, POLR2J, POP1, POP4, POR, POU2AF1, POU2F2, PPIA, PPIB, PPM1J, PPP1CA, PPP1R3E, PPP2R2D, PPP2R5D, PPP3R1, PRAC1, PRCC, PRDX3, PRELID1,
PRELID3A, PRICKLE4, PRKAG2, PRKAR1A, PRKCB, PRKD2, PRMT6, PROCR, PRPF3, PRR14, PRR22, PRR3, PRSS23, PRSS3, PRSS53, PRSS56, PRX, PSAT1, PSMA3, PSMC4, PSMF1, PSMG4, PTAFR, PTGES2, PTK7,
PTPN2, PTPN22, PTPN6, PTPN7, PTPRS, PTTG1IP, PUDP, PUS10, PUSL1, PXYLP1, PYCR3, QRICH2, QTRT2, RAB11A, RAB11FIP5, RAB14, RAB15, RAB20, RABEPK, RAD9A, RADIL, RAET1L, RAG1, RALA, RALB,
RAMP1, RAN, RASGRP4, RASL11A, RASSF8, RB1, RBBP8, RBBP9, RBIS, RBM18, RBM34, RBM42, RBM45, RBM7, RBM8A, RBMX, RBMX2, RBPMS2, RCE1, RDH11, RDH13, RDX, RECQL4, REEP6, RELT,
RER1, REXO4, RFC3, RFLNB, RGMA, RGP1, RGS10, RGS2, RHBDD1, RHBDD2, RHOD, RHOF, RILP, RIN3, RIOK2, RIPOR1, RITA1, RMI2, RNASEH2C, RNASEK-C17orf49, RND2, RNF111, RNF122, RNF14, RNF38,
RNPS1, RORC, RPF2, RPL10, RPL15, RPL18, RPL24, RPL27A, RPL28, RPL3, RPL37A, RPL6, RPLP2, RPP21, RPP40, RPRD1A, RPRD1B, RPS11, RPS15, RPS16, RPS21, RPS25, RPS29, RPS9, RPUSD1,
RRN3, RRP1, RRP9, RSKR, RSL24D1, RTCA, RTEL1, RTF1, RTF2, RTKN, RTL10, RTL8A, RTN4R, RUMY1, RUMY3, RUNX1, RUNX3, RWDD1, RXRA, RXYLT1, S100A10, S100A11, S100A3, S1PR1, S1PR4,
SACK1A, SAMD1, SAMD5, SAMHD1, SAMM50, SAMSN1, SAMTOR, SAP25, SASS6, SAT1, SATB2, SBF1, SBK1, SCAF1, SCAND3, SCARB1, SCFD2, SCLY, SCNM1, SCNN1A, SCO2, SDF2, SDHAF1, SDHC, SDK1,
SEC22C, SEC31B, SECTM1, SEMA4B, SEMA4F, SEMA6B, SEPTIN8, SERPINA1, SERPINB13, SERTAD2, SETD7, SETDB2, SGSH, SGTB, SH2B1, SH2D3A, SH3BGRL3, SH3GL1, SH3PXD2B, SHCBP1, SHFL, SHLD3, SHMT2, SIGLEC14, SIGMAR1,
SIRAL1, SIRT6, SIX3, SKA1, SLAMF1, SLAMF6, SLAMF7, SLBP, SLC10A4, SLC12A8, SLC12A9, SLC16A11, SLC16A5, SLC1A5, SLC22A31, SLC25A10, SLC25A12, SLC25A22, SLC25A29, SLC25A42, SLC26A6, SLC29A3, SLC2A4, SLC33A2, SLC35A1,
SLC35E3, SLC35E4, SLC37A4, SLC38A10, SLC39A11, SLC39A13, SLC39A4, SLC39A7, SLC39A8, SLC44A4, SLC48A1, SLC4A11, SLC6A3, SLC71A3P, SLC7A6OS, SLC7A7, SLC9A3, SLCO2A1, SLCO4A1, SLX4, SLX4IP, SMC5, SMIM10, SMIM8, SMKR1,
SMOX, SMTN, SMUG1, SMYD5, SNAPC4, SNAPC5, SNAPIN, SNPH, SNRK, SNRPD3, SNX6, SNX8, SOCS2, SOD3, SP100, SP110, SP6, SP8, SPA17, SPAG1, SPATA22, SPATC1, SPATS2, SPC24, SPHK1,
SPHK2, SPIN3, SPINT2, SPMAP1, SPMIP4, SPOP, SPSB2, SPSB3, SPTBN5, SQOR, SQSTM1, SRP19, SRPX, SRRM1, SRSF6, SSPOP, SSR2, SSX3, ST3GAL2, ST7, STAG2, STAT2, STAT5A, STEAP1B, STING1,
STK11, STK11IP, STK32C, STMP1, STOX2, STRIP1, STX1A, STX5, STXBP3, STYK1, SUB1, SUFU, SUGP1, SUMO1, SUMO2, SUSD2, SYDE2, SYK, SYNDIG1L, SYNGR3, SYT12, SYTL3, SYVN1, SZRD1, TAB2,
TACC3, TACR3, TAF1C, TAF1D, TAF7, TAF9, TAFAZZIN, TAGLN, TAP1, TAPBP, TATDN2, TBC1D2, TBC1D25, TBC1D5, TBC1D8, TBL1X, TBL2, TBX18, TBX19, TBX3, TBXA2R, TCEANC2, TCF15, TCF19, TCF20,
TCF7, TCP11L1, TEC, TECR, TEDC1, TENM1, TENT5A, TEPSIN, TERF2, TESK2, TEX15, TEX261, TFAP4, TFPI2, TGFA, TGFB1, TGFB2, TGFBR3L, TGS1, THAP1, THAP10, THAP4, THAP6, THAP9, THOC3,
TIFA, TINF2, TIPRL, TJAP1, TLCD3B, TLE2, TM2D3, TM7SF2, TMA7, TMC5, TMCO1, TMED1, TMEM102, TMEM120B, TMEM123, TMEM129, TMEM147, TMEM186, TMEM203, TMEM216, TMEM223, TMEM230, TMEM254, TMEM265, TMEM271,
TMEM39B, TMEM45B, TMEM64, TMEM69, TMEM70, TMEM79, TMEM81, TMEM86B, TMEM94, TMPRSS2, TNFRSF10A, TNFRSF10D, TNFSF12, TNFSF12-TNFSF13, TNIP1, TNK1, TNRC6A, TOMM5, TONSL, TOR1AIP1, TOR2A, TOR3A, TOR4A, TP53, TP53I11,
TP73, TPGS2, TPRA1, TPRG1, TPRN, TRAF3, TRAIP, TRAPPC6B, TRDMT1, TRIB3, TRIM13, TRIM14, TRIM35, TRIM4, TRIM5, TRIM50, TRIM58, TRIM65, TRMT1, TRMT112, TRNP1, TRPV1, TSC22D4, TSEN54, TSLIG3A,
TSLIG3C, TSPAN3, TSPAN4, TSPO, TTC31, TTC33, TTC39C, TTI2, TUBB6, TULP2, TULP3, TUSC2, TWIST1, TXNDC17, TXNL1, TXNRD2, U2SURP, UAP1L1, UBB, UBE2F, UBE2N, UBE2S, UBL3, UBXN2B, UBXN6,
UCKL1, UFC1, ULK3, UNC5CL, UNG, UNKL, UPK3B, UPP1, URGCP, UROD, USB1, USP18, USP39, USP6, UTP4, VASP, VCF1, VCL, VGF, VGLL3, VGLL4, VMA22, VPS26C, VPS33B, VPS52,
VRTN, VSIG10L, VSIR, VWA1, WAS, WDR12, WDR18, WDR24, WDR4, WDR41, WDR54, WDR82, WDR83OS, WDR90, WDR91, WNK4, WNT16, WNT3, WTAP, XTBD1, XYLB, XYLT2, YARS2, YBX2, YTHDC2,
ZBED1, ZBTB3, ZBTB38, ZBTB40, ZBTB45, ZBTB47, ZBTB48, ZC3H18, ZC3H3, ZC3HAV1, ZC4H2, ZDHHC6, ZEB1, ZFP36L1, ZFP57, ZFP62, ZFP82, ZFYVE27, ZKSCAN5, ZMAT3, ZMAT5, ZNF101, ZNF134, ZNF184, ZNF197,
ZNF202, ZNF208, ZNF211, ZNF215, ZNF217, ZNF248, ZNF250, ZNF251, ZNF263, ZNF28, ZNF287, ZNF317, ZNF319, ZNF337, ZNF33B, ZNF367, ZNF37A, ZNF391, ZNF394, ZNF395, ZNF397, ZNF429, ZNF43, ZNF432, ZNF433,
ZNF443, ZNF444, ZNF449, ZNF473, ZNF490, ZNF513, ZNF518A, ZNF525, ZNF529, ZNF549, ZNF551, ZNF559, ZNF614, ZNF621, ZNF622, ZNF627, ZNF669, ZNF675, ZNF689, ZNF699, ZNF706, ZNF708, ZNF714, ZNF717, ZNF726,
ZNF728, ZNF730, ZNF738, ZNF749, ZNF75A, ZNF765, ZNF773, ZNF80, ZNF800, ZNF808, ZNF85, ZNF850, ZNF852, ZNF862, ZNF883, ZNF90, ZNF91, ZNF93, ZNFX1, ZNRD2, ZSCAN9, ZSWIM5, ZSWIM9, ZWINT, ZYX

Targets supported by PAR-CLIP, qCLASH (29):
- ZNF493 (zinc finger protein 493)
- FOSL1 (FOS like 1, AP-1 transcription factor subunit)
- UFD1 (ubiquitin recognition factor in ER associated degradation 1)
- SNAI1 (snail family transcriptional repressor 1)
- TRAPPC1 (trafficking protein particle complex subunit 1)
- FSCN1 (fascin actin-bundling protein 1)
- POLL (DNA polymerase lambda)
- C5orf22 (chromosome 5 open reading frame 22)
- TOMM22 (translocase of outer mitochondrial membrane 22)
- PTCH2 (patched 2)
- RPL41 (ribosomal protein L41)
- GSTP1 (glutathione S-transferase pi 1)
- PPT1 (palmitoyl-protein thioesterase 1)
- ATP1B1 (ATPase Na+/K+ transporting subunit beta 1)
- SART1 (spliceosome associated factor 1, recruiter of U4/U6.U5 tri-snRNP)
- EIF2S2 (eukaryotic translation initiation factor 2 subunit beta)
- EIF3CL (eukaryotic translation initiation factor 3 subunit C like)
- H1-10 (H1.10 linker histone)
- ABCC3 (ATP binding cassette subfamily C member 3)
- LIF (LIF interleukin 6 family cytokine)
- EREG (epiregulin)
- ENSG00000282988
- TNFRSF1A (TNF receptor superfamily member 1A)
- TUBA4B (tubulin alpha 4b)
- ABTB2 (ankyrin repeat and BTB domain containing 2)
- VMA21 (vacuolar ATPase assembly factor VMA21)
- CCDC9B (coiled-coil domain containing 9B)
- ANO1 (anoctamin 1)
- FTH1 (ferritin heavy chain 1)

Targets supported by qCLASH (51):
- ADAP2 (ArfGAP with dual PH domains 2)
- AFG1L (AFG1 like ATPase)
- AGBL5 (AGBL carboxypeptidase 5)
- ATP5F1E (ATP synthase F1 subunit epsilon)
- CC2D1B (coiled-coil and C2 domain containing 1B)
- CD302 (CD302 molecule)
- CDC123 (cell division cycle 123)
- CDH3 (cadherin 3)
- CMTM3 (CKLF like MARVEL transmembrane domain containing 3)
- ENSG00000255663
- ENSG00000285589
- ENSG00000285932
- FCAR (Fc alpha receptor)
- FOXE1 (forkhead box E1)
- H3-5 (H3.5 histone)
- H4C8 (H4 clustered histone 8)
- HMGB2 (high mobility group box 2)
- HMGN2 (high mobility group nucleosomal binding domain 2)
- HNF1B (HNF1 homeobox B)
- IGFBP3 (insulin like growth factor binding protein 3)
- IL31RA (interleukin 31 receptor A)
- LSM3 (LSM3 homolog, U6 small nuclear RNA and mRNA degradation associated)
- MAP7D3 (MAP7 domain containing 3)
- METTL24 (methyltransferase like 24)
- MRPS15 (mitochondrial ribosomal protein S15)
- MT-ATP8 (mitochondrially encoded ATP synthase 8)
- MT-ND4L (mitochondrially encoded NADH 4L dehydrogenase)
- NADSYN1 (NAD synthetase 1)
- OR6K2 (olfactory receptor family 6 subfamily K member 2)
- PAX8 (paired box 8)
- POU6F2 (POU class 6 homeobox 2)
- PRR16 (proline rich 16)
- PRXL2C (peroxiredoxin like 2C)
- QRFPR (pyroglutamylated RFamide peptide receptor)
- RGPD5 (RANBP2 like and GRIP domain containing 5)
- RGPD6 (RANBP2 like and GRIP domain containing 6)
- RPL18A (ribosomal protein L18a)
- RSPO3 (R-spondin 3)
- RTRAF (RNA transcription, translation and transport factor)
- SFR1 (SWI5 dependent homologous recombination repair protein 1)
- SPCS2 (signal peptidase complex subunit 2)
- TBC1D8B (TBC1 domain family member 8B)
- TDG (thymine DNA glycosylase)
- TGFB1I1 (transforming growth factor beta 1 induced transcript 1)
- TMSB4X (thymosin beta 4 X-linked)
- TTC21B (tetratricopeptide repeat domain 21B)
- WDR45B (WD repeat domain 45B)
- YRDC (yrdC N6-threonylcarbamoyltransferase domain containing)
- ZCCHC4 (zinc finger CCHC-type containing 4)
- ZNF282 (zinc finger protein 282)
- ZNF430 (zinc finger protein 430)
